Organism: Mus musculus (genes given as human orthologs)
Source: Harmonizome dataset MPO Gene-Phenotype Associations
Set type: phenotype
Association: gene-phenotype associations from phenotyping studies of knockout mice
Measurement: association by various assays depending on phenotype

Genes (9):
SPI1, XYLT2, TP53, AHR, COL1A1, FAS, APC, JAK1, IGF2R

Gene list: liver hyperplasia
overdevelopment or increased size of the liver, usually due an increased number of cells (Mammalian Phenotype Ontology, MP_0005141)
Link: http://www.informatics.jax.org/searches/Phat.cgi?id=MP:0005141
